# autosomal recessive nonsyndromic deafness 42

Organism: Mus musculus
Source: Alliance of Genome Resources disease annotations
Evidence codes: IEA electronic annotation; TAS traceable author statement

An autosomal recessive nonsyndromic deafness that has material basis in mutation in the ILDR1 gene on chromosome 3q13.

Associated genes (1):
- Ildr1 (immunoglobulin-like domain containing receptor 1): implicated, TAS (Ildr1<tm1(KOMP)Wtsi>) PMID:25217574; TAS (Ildr1<tm1(KOMP)Wtsi>) PMID:25822906; TAS (Ildr1<Gt(D178D03)Wrst>) PMID:25217574; 1 more | implicated via orthology, IEA based on ILDR1 (Hsa)

Identifier: DOID:0110500
Synonyms: autosomal recessive deafness 42; AUTOSOMAL RECESSIVE NONSYNDROMIC HEARING LOSS 42; DFNB42; ILDR1-RELATED CONDITION
Parent terms: is a autosomal recessive nonsyndromic deafness
